GO term: all-trans-decaprenyl-diphosphate synthase activity
Species: Drosophila melanogaster
Database: Gene Ontology annotations
Description: Catalysis of the reaction: 7 isopentenyl diphosphate + (2E,6E)-farnesyl diphosphate = all-trans-decaprenyl diphosphate + 7 diphosphate.
Identifier: GO:0097269
Synonyms: (2E,6E)-farnesyl-diphosphate:isopentenyl-diphosphate farnesyltranstransferase activity; 2-trans,6-trans-farnesyl diphosphate activity
Parent terms: is a prenyl diphosphate synthase activity
Aspect: molecular function
Evidence codes: IEA electronic annotation

Genes annotated directly (1):
- qless (qless): enables, IEA
